Gene set: hsa-miR-4644
Species: Homo sapiens
Database: Harmonizome dataset TargetScan Predicted Conserved microRNA Targets
Link: http://www.targetscan.org/cgi-bin/targetscan/vert_70/targetscan.cgi?mirg=hsa-miR-4644
Set type: microRNA
Association: target gene-microRNA associations predicted using conserved miRNA seed sequences
Measurement: association by computational motif search

Genes (313):
PHF7, RERE, PAK6, PCDH9, NRSN1, RFLNA, ATP6V1F, SEC22A, MSI1, RAB35, SGMS1, EIF4B, ZNF664-RFLNA, SORL1, PCDHA4, CFAP44, PCDHA8, PCDHA9, PCDHA10, PCDHA11, PCDHA12, PCDHA13, PCDH10, PCDHA3, HIC2,
PCDHA7, PCDHA6, PCDHA5, PCDHA2, PCDHA1, YIPF1, SLC25A15, SEL1L3, PCDHAC2, PRELID3B, SMG7, PCDHAC1, SIK3, TMEM182, ALX3, ZNF280C, CA10, TARP, TEAD1, TOX3, ATG101, DNMT1, ANKRD34A, CNTD1, RSBN1,
SDHC, GABARAP, SYNM, CTSK, TAPBP, HP1BP3, LAMP5, ADGRB1, CASP14, PRKAR2A, PAK5, KLK5, VIPAS39, NETO1, GEMIN8, TCF12, SIX3, PTPRE, MAP4, ABCG4, PARS2, SOX13, SCARB1, FBXL20, FAM76A,
SLC16A2, FAM222A, BSN, FAM114A1, ZNF236, PITPNA, EPHB2, ELOVL4, RIC8B, KLC1, ELK1, RETREG3, THTPA, VEGFA, EDA, THSD7A, IGFBP5, DLC1, APBA1, PLEKHF1, LARP1, ZCCHC3, ATP8B1, CAMK1G, STXBP5L,
PTCHD1, HOOK3, ABCC1, CCP110, LBH, KALRN, CSMD2, MNT, CALN1, TCF7, KCNAB2, AMIGO2, UNC5C, ENC1, CABP4, ADGRL1, OSBP2, IGF2R, SLA2, RAB14, FAM219A, NCOA2, ZFP1, YWHAG, SF1,
TJP1, TMC5, DTX3, EYA3, ARF3, FAM228A, KIAA1328, MEX3A, DTX3L, EMC10, LPCAT3, LRFN1, FLJ45513, CTSE, MID2, CORO2B, FNDC5, GPR61, CNPY4, CBX5, CACNA1E, MINAR1, JCHAIN, HDDC2, TBX19,
KCNN3, NMNAT2, RAB3B, ZNF385A, RNF26, UHMK1, LINC01588, MAPRE2, LRRC8E, ESAM, LRTM2, PHLPP2, LUZP1, MAPK14, FAIM2, CPEB2, KDM5C, PHLDB1, CROCC, SMG5, ATAT1, MAP3K13, BCL2L15, HAUS5, GPAT4,
SLC37A2, SYT2, STXBP4, C1orf122, NFIX, BCAT2, MYO18A, GSK3B, SAR1A, VPS53, ST8SIA2, PBX1, DYNLL2, THRA, SSBP2, PABPC1L2A, CARMIL3, PBX2, IKZF4, SPTBN4, GNG12, SYT11, PADI2, WSCD2, PHYHIP,
LIMS2, PLEKHA8, CYP4V2, PALM2AKAP2, RNF8, CCDC43, ARHGEF1, PSME3, KLF14, PCGF2, TPM3, DAB2IP, BCL2L2, EFNB1, FAM53B, MATCAP1, UNC45B, LRRC15, RIMOC1, PAX7, GRM6, DELE1, STX1B, STAC2, TMEM233,
GPX8, VANGL2, IP6K1, PAFAH1B2, CLDN11, SLC24A4, DNAJC25, PAPPA, TMEM121B, NEUROD2, APOBEC4, SMARCC2, SLC6A17, MRPL22, CCNL2, CHRNA10, VWA5B2, C2CD2L, CADM4, CSNK1D, ATXN7L3, RHOG, EPB41L1, GRIA1, TANC2,
PRX, PLA2G2F, NPAS4, MORN4, ST6GAL2, LCLAT1, SBK1, ST7L, RPRD2, RBBP4, MFRP, TRIM67, FAXC, EBF1, URM1, E2F6, RREB1, DOC2A, RANBP10, KDM2A, GNA13, FURIN, HIF3A, DGKB, C10orf105,
CACNA2D2, CAMK2D, ZNF740, GPR26, MYBL1, ANKRD52, TM9SF4, PDK3, SAP30L, NFIB, ENAH, BMF, MIEF1, KLHL3, AGO1, BAZ2A, DRP2, FOSL2, ATXN1L, LCOR, TBC1D20, SYNGAP1, ANKFY1, SLC24A2, GPR12,
XYLT1, DNAJB2, BEND3, SAMD12, DLG2, PAG1, SLC39A14, SLC12A5, LOC100130705, RIMS4, GATAD2B, ELAVL3, CNTN2
